Gene set: isthmic part of the intermediate lateral lemniscal nucleus
Species: Mus musculus
Database: Enrichr library Allen Brain Atlas
Set type: genes expressed above or below the brain average in a brain structure
Resource: http://www.brain-map.org/

Up-regulated or higher (301):
Socs4, Scn3a, Plin5, Tespa1, Lypd5, Vsig10l, Or5i1, Hus1, Nup42, Ccn1, Angptl3, Csad, Nek2, C5ORF45, Grik4, Sp6, Zbtb12, Washc3, Oas2, Nox4, HIST2H2BF, Tas1r3, Anxa2, Bmpr1a, Mcoln3,
C18ORF25, Prr16, Foxd1, Kcnq4, Boll, Icam2, Ankrd53, Slc43a1, Ahnak, Rrh, Xaf1, Mmp27, Top1mt, Cfb, Cd177, Igdcc4, Usp18, Gsc, Neurod4, Terf2ip, Zfp82, Lyg1, Ldlrad3, Slc46a3, Mfng,
Fitm1, Itih2, Myo15a, C6ORF201, Crygb, Med1, Ptger2, Fkbp10, En2, ZNF35, Fxyd3, Pxk, Atm, Tmem101, Kcnk15, Ggh, Mipol1, Neurod1, Crybg3, Tram1, Actn2, Antxr2, Col18a1, Rhbdl2, Gbp4,
Dcaf17, Lrp2bp, Cyp20a1, Lrrc1, Sdr16c5, Prkd1, Irx3, Hoxc9, Sycp1, Mustn1, Spint1, Npnt, KIF4A, Lrig3, Sun3, Efemp1, Enam, Adgrg6, Abhd15, Sema3d, Kitl, Rfesd, Dock5, C5ORF46, Vgll1,
Pnck, Tmem82, Ednra, Notch2, Tubgcp4, Myf6, Mrc2, Gja5, Zmat1, Serpinb7, Crybb1, C2ORF49, Myo1f, Parp12, Gata4, Klhdc7a, Cd209b, Mrgpre, Stk33, Nkain4, Pou4f2, LOC730159, Wnt3a, Ca7, Klk10,
Loxl4, Frrs1, Gjd3, Zmym1, Ugt1a1, Fancc, Awat2, Tspo2, Slc13a1, Cntn5, Atpsckmt, Pign, Lrrc19, STRA13, Or2ag1, Mms22l, S100a1, Pcdhga6, Rps20, Aebp1, Thoc1, Il1rl1, C5ORF28, Cyth4, Rhobtb1,
Srgap1, Gstcd, C16ORF93, Slc6a20b, Anxa1, ACSM2A, Catsperg2, Rpe65, Apoh, Ripor3, En1, Gipc2, Nsun4, Ubxn2a, Mad2l1bp, Upp1, Cd84, Slc38a11, Or1m1, Nfe2l3, C1ORF111, Emilin1, Pbx3, Adora3, UGT1A4,
Pth2r, C19ORF38, Plat, Efna2, Cwf19l2, Ino80c, Cd14, Il10ra, Slc6a12, Upk2, Tsen15, Hpse, Klf15, Arsi, Ninj2, Cited1, C6ORF118, Icmt, Zc3h12c, Samd4, Vtn, Tpbg, Cdk1, Zfp36, Sp110,
Mbd3l1, Phldb1, Nr2e3, Cst5, Svep1, Dhx35, Ubd, Tram1l1, Irx4, Ube2l6, Exph5, Gcgr, C15ORF40, Decr1, Pax7, H2aj, Lsm2, Efcab9, Mtbp, Kcnk5, Tsen2, Zdhhc16, Unc45b, Myl9, Il18r1,
Drd5, Styk1, Adamts2, Txk, Tjp2, Vsig8, Zfhx4, Or13d1, Timp4, Fer1l5, Arl9, Pcdhgb5, Pof1b, Pthlh, Lrtm1, CSHL1, Cd300a, Zfyve26, Col1a1, Col4a6, Nhej1, Itgae, C11ORF74, C1ORF112, Nek3,
Sult6b1, Marchf3, C2cd3, Fhit, OR1L6, Slc47a1, Tacr2, Mmp10, Gjb6, Mex3c, Usp42, Or1b1, Stx18, Serpinb13, Col1a2, Krt79, Il1rn, Bst1, Frat2, Rpp25, Acsm5, Zfp551, Zdhhc11, Rp1, Gng13,
Znrf4, Pfdn4, S1pr2, Slc26a11, Ankk1, C11ORF86, Arhgap28, S100a3, Nid1, Ankrd16, Taf3, Acoxl, Magea10, Nhlrc3, Rgs10, Phtf1, Mgp, Prkag3, Tcf7l1, Syt4, OR5J2, Acsbg1, Lyzl1, Calcb, Ipo11,
Cd53

Down-regulated or lower (300):
Rasgef1c, Ppih, Cfap251, Gpr19, Lin7c, Polq, Fam53a, Rpap3, Crppa, Ppp1r9a, Kif18a, Gpr61, Adamts15, Lmod3, Jam2, Hsf2, Tssk4, Aldh1a3, Vhl, Ip6k2, Raver2, Esf1, Gc, Dnajb7, Brca2,
Mlana, Plk3, Raver1, Zfp142, Zc3h12a, Tmc4, Ccdc117, Morn3, Gabpa, Shmt1, Plaat5, Lypd4, HIST2H3A, Ccdc180, Spcs2, Wwp2, Hs2st1, Edem1, Tmem121, Aarsd1, C10ORF71, Or10v1, Arl6, Xkr5, Slc25a32,
Fanci, Eif2s1, Exoc7, Dedd2, Psme3ip1, Srd5a3, Npc1l1, C4ORF22, Alg9, Tmem54, Catsper3, Slc7a5, Hebp2, Ilkap, Or6n1, Asf1b, Txn2, Phox2a, TAS2R16, Rtl5, Mfsd12, St6gal2, Klhl29, Ar, Plekhm1,
Asnsd1, Hmgxb3, Cpa5, Ubxn6, Avpr1a, Eomes, Rala, Exosc2, Tfam, Zfp428, B3galt1, Gnai3, Lrrc34, Lefty2, Dusp9, Ankrd39, Lypd3, Abhd2, Lin9, Rcor2, Eef1b2, Cntln, Gimap4, Stx12, Col6a6,
C9ORF131, Lrrc8d, Dpy19l1, Ptbp2, Zfp593, Morn1, Syt5, Cmpk1, Ccnd1, Bysl, Kdm5d, Cd46, Os9, Prss50, Slc75a1, F13a1, Col4a4, Limd1, Mindy1, RSPH3, Bcl3, Ccdc97, Or10q1, Piwil2, Lsm10,
Inhba, Adgrf5, Mmp7, C2ORF88, Glt6d1, Dusp14, Nagk, Syde2, Rpl30, Sebox, Lgr5, Apex2, Etfdh, Hsd17b10, Tysnd1, Ptrh2, Ppp1r2, Dbnl, Cxcl2, Cryba4, Zfp579, Mtch1, Ybx1, Zw10, Phf6,
Depdc7, Kif5c, Mier2, Prap1, Jpt1, Tbx6, Ripk3, Tada2b, Arpc3, Marco, Mrtfa, Qrich1, Gucy1b1, Coq8b, Pja2, Ccndbp1, Trpm1, Timm23, Mrps31, Ankrd52, Ccdc134, Cyp2u1, Cul5, Ppp1ca, Tor2a,
Slc10a1, Iglon5, ZNF25, Irf8, Rps6ka2, Zhx1, Cpne8, Rfx3, Eps8l1, Fmnl3, Tmem209, Tm7sf2, Fabp3, Sctr, Clint1, Gadl1, Bace2, Ptk2b, Mcm4, Fcf1, Entpd5, Gas2l1, Lsm5, Wfdc5, Sall3,
Txndc12, Cetn3, Plxna2, Foxl1, Pak1ip1, P2ry1, T, Krtcap2, Cdca7, Ccnl1, Socs3, Pde8a, Selp, Ptgs2, Prkab1, Azin1, Rnf121, Mrps23, Samd12, Xirp2, Jmjd8, Ndufa7, Grhl2, Mrpl50, Pcdh9,
Adamts6, Tbc1d10c, Plekhm3, Ptpn1, SLCO1B3, Ctdp1, C22ORF23, Cdc14a, Sft2d2, Snx13, Flrt1, Adra2b, Spmap2, Prpsap1, Rin3, Abhd14a, Ddit4l, Or9q1, Rnf186, Upf3b, Cep55, Trarg1, Arpc1a, Dnaja4, Fam76a,
Vps29, Yipf7, Plaur, Nalcn, Colec10, Spag6, Zfp628, Wdr74, Golgb1, Tigd4, Evi2b, Gfra3, Plac8, Kdm4d, Cnmd, Tfap2d, Med10, Prpf18, Spock3, Mospd2, Nin, Spn, Eps8l3, Cxcl16, Psmd8,
Cables1, Alx4, Bpifb1, Lgals12, Cyb561d2, Tars1, Pigf, Neu1, Sec16a, Galr2, Zfp503, Lrp2, Ppil1, Utp18, Exosc4, Copz1, ZNF804B, Vkorc1, Dscam, Cd300lg, ZNF790, Brip1, Trpm5, Rad54l, Birc3
